gga-miR-301a-5p
Gallus gallus, miRDB v6.0

Method: targets predicted by MirTarget, scored from 50 to 100; a score above 80 is most likely real

Predicted targets, score 80 to 90 (80):
- HERC3L (HECT and RLD domain containing E3 ubiquitin protein ligase 3 like)
- YTHDF3 (YTH N6-methyladenosine RNA binding protein 3)
- DCAF12L2 (DDB1 and CUL4 associated factor 12 like 2)
- CKAP2L (cytoskeleton associated protein 2 like)
- NLGN1 (neuroligin 1)
- PLPPR1 (phospholipid phosphatase related 1)
- PRKG1 (protein kinase, cGMP-dependent, type I)
- STRN (striatin)
- RERG (RAS like estrogen regulated growth inhibitor)
- RWDD4 (RWD domain containing 4)
- VPS36 (vacuolar protein sorting 36 homolog)
- PPP3CA (protein phosphatase 3, catalytic subunit, alpha isozyme)
- KIAA1549 (KIAA1549)
- SKI (SKI proto-oncogene)
- CDC23 (cell division cycle 23)
- CDKL1 (cyclin dependent kinase like 1)
- GPR137B (G protein-coupled receptor 137B)
- SPRED1 (sprouty related EVH1 domain containing 1)
- BMP10 (bone morphogenetic protein 10)
- TMEM115 (transmembrane protein 115)
- TMEM240 (transmembrane protein 240)
- NOVA1 (NOVA alternative splicing regulator 1)
- VGLL4 (vestigial like family member 4)
- PCSK1 (proprotein convertase subtilisin/kexin type 1)
- B3GAT2 (beta-1,3-glucuronyltransferase 2)
- FNBP1 (formin binding protein 1)
- GPALPP1 (GPALPP motifs containing 1)
- ZNF469 (zinc finger protein 469)
- KANSL1L (KAT8 regulatory NSL complex subunit 1 like)
- SH2D4B (SH2 domain containing 4B)
- UXS1 (UDP-glucuronate decarboxylase 1)
- ZNF644 (zinc finger protein 644)
- ANGEL1 (angel homolog 1)
- BRD10 (bromodomain containing 10)
- MARVELD2 (MARVEL domain containing 2)
- EPHA2 (EPH receptor A2)
- DUSP28 (dual specificity phosphatase 28)
- ASMTL (acetylserotonin O-methyltransferase like)
- SHISA6 (shisa family member 6)
- DIEXF (digestive organ expansion factor homolog (zebrafish))
- ERAP1 (endoplasmic reticulum aminopeptidase 1)
- GOLT1B (golgi transport 1B)
- UAP1L1 (UDP-N-acetylglucosamine pyrophosphorylase 1 like 1)
- HMP19 (HMP19 protein)
- AGMO (alkylglycerol monooxygenase)
- ARVCF (armadillo repeat gene deleted in velocardiofacial syndrome)
- HS3ST5 (heparan sulfate-glucosamine 3-sulfotransferase 5)
- PSMC3 (proteasome 26S subunit, ATPase 3)
- CBX7 (chromobox homolog 7)
- GGH (gamma-glutamyl hydrolase)
- SRSF10 (serine/arginine-rich splicing factor 10)
- EVI5 (ecotropic viral integration site 5)
- DENND4C (DENN domain containing 4C)
- UBE2E3 (ubiquitin conjugating enzyme E2 E3)
- NDST4 (N-deacetylase and N-sulfotransferase 4)
- CRADD (CASP2 and RIPK1 domain containing adaptor with death domain)
- RCL1 (RNA terminal phosphate cyclase like 1)
- EML4 (EMAP like 4)
- THADA (THADA, armadillo repeat containing)
- STON1 (stonin 1)
- PAPPA (pappalysin 1)
- NEDD4 (NEDD4 E3 ubiquitin protein ligase)
- CGRRF1 (cell growth regulator with ring finger domain 1)
- SPAST (spastin)
- MLLT1 (MLLT1, super elongation complex subunit)
- DST (dystonin)
- TCEA2 (transcription elongation factor A2)
- TMEM59 (transmembrane protein 59)
- DOC2B (double C2 domain beta)
- SLC12A2 (solute carrier family 12 member 2)
- SH3PXD2A (SH3 and PX domains 2A)
- TXK (TXK tyrosine kinase)
- ATL1 (atlastin GTPase 1)
- C1QTNF3 (C1q and TNF related 3)
- FOXO1 (forkhead box O1)
- TANK (TRAF family member associated NFKB activator)
- XKR6 (XK related 6)
- STAG2 (stromal antigen 2)
- TRMU (tRNA 5-methylaminomethyl-2-thiouridylate methyltransferase)
- NEDD1 (NEDD1 gamma-tubulin ring complex targeting factor)

Predicted targets, score 90 to 100 (35):
- ACVR2A (activin A receptor type 2A)
- ARL14 (ADP ribosylation factor like GTPase 14)
- ASXL3 (additional sex combs like 3, transcriptional regulator)
- BICD1 (BICD cargo adaptor 1)
- BPTF (bromodomain PHD finger transcription factor)
- CES6C (carboxylesterase 6C)
- COX7A2L (cytochrome c oxidase subunit 7A2 like)
- DENND5B (DENN domain containing 5B)
- DICER1 (dicer 1, ribonuclease III)
- EPHA7 (EPH receptor A7)
- FGF7 (fibroblast growth factor 7)
- GATB (glutamyl-tRNA amidotransferase subunit B)
- GPR22 (G protein-coupled receptor 22)
- HACD2 (3-hydroxyacyl-CoA dehydratase 2)
- IQCE (IQ motif containing E)
- ITGBL1 (integrin subunit beta like 1)
- ITPR2 (inositol 1,4,5-trisphosphate receptor type 2)
- LOC419080 (olfactory receptor 51G2-like)
- LOC423499 (cell division cycle associated 4-like)
- LOC424473 (hornerin-like)
- LRRC49 (leucine rich repeat containing 49)
- LUZP2 (leucine zipper protein 2)
- MB21D2 (Mab-21 domain containing 2)
- NDUFAF1 (NADH:ubiquinone oxidoreductase complex assembly factor 1)
- OTUD7A (OTU deubiquitinase 7A)
- PTPRE (protein tyrosine phosphatase, receptor type E)
- RAB8A (RAB8A, member RAS oncogene family)
- REV1 (REV1, DNA directed polymerase)
- SLF1 (SMC5-SMC6 complex localization factor 1)
- TAOK1 (TAO kinase 1)
- THNSL1 (threonine synthase like 1)
- TMCC3 (transmembrane and coiled-coil domain family 3)
- UBE2L3 (ubiquitin conjugating enzyme E2 L3)
- WDR33 (WD repeat domain 33)
- ZBTB49 (zinc finger and BTB domain containing 49)

Transcript models since retired from RefSeq, score 80 or more (98):
XM_015290782, XM_015290666, XM_015289044, XM_414379, XM_015290681, XM_015282045, XM_015287779, XM_015275161, XM_004942683, XM_015284052, XM_015290673, XM_015289547, XM_015290674, XM_015290669, XM_015279732, XM_015278010, XM_015291654, XM_015275169, XM_015291656, XM_015290787, XM_015290785, XM_004944170, XM_015297676, XM_015289543, XM_015289545,
XM_015290668, XM_420471, XM_004942684, XM_015290789, XM_415108, XM_015290684, XM_015287073, XM_015290781, XM_015289041, XM_015291879, XM_015290559, XM_015287395, XM_015283382, XM_015288047, XM_417583, XM_015296618, XM_015277329, XM_015291781, XM_015279004, XM_015275159, XM_015282612, XM_015276949, XM_015282611, XM_015280196, XM_015278708,
XM_015290667, XM_015289042, XM_015290670, XM_015279003, XM_004949811, XM_015290672, XM_015290671, XM_015293355, XM_015291658, XM_015276240, XM_015283756, XM_015290795, XM_004942685, XM_015290784, XM_421969, XM_015290678, XM_015291659, XM_015291653, XM_015277293, XM_015290783, XM_015290780, XM_015290677, XM_015290790, XM_004942264, XM_003641916,
XM_015278011, XM_015275168, XM_015282613, XM_015290771, XM_015276605, XM_015290759, XM_015287068, XM_015282047, XM_015289542, XM_015285814, XM_015280187, XM_015278009, XM_015289544, XM_015275164, XM_015292455, XM_015277328, XM_015284057, XM_015290788, XM_015291986, XM_015292067, XM_015291652, XM_004944286, XM_004942686
